# astrocyte activation involved in immune response

Organism: Macaca mulatta
Source: Gene Ontology annotations
Aspect: biological process
Evidence codes: IEA electronic annotation

A change in the morphology or behavior of an astrocyte resulting from exposure to an activating factor such as a cellular or soluble ligand, leading to the initiation or perpetuation of an immune response.

Genes annotated directly (3):
- APP (amyloid beta precursor protein): involved in, IEA
- GRN (granulin precursor): involved in, IEA
- PSEN1 (presenilin 1): involved in, IEA

Identifier: GO:0002265
Parent terms: is a cell activation involved in immune response; is a astrocyte activation
